Curated gene-disease associations, DisGeNET
Organism: Homo sapiens

Lysinuric Protein Intolerance: SLC7A7
Lysosomal beta-mannosidase deficiency: MANBA
MACROCEPHALY AND EPILEPTIC ENCEPHALOPATHY: MAPK10
MACROCEPHALY, ACQUIRED, WITH IMPAIRED INTELLECTUAL DEVELOPMENT: NFIB
MACROCEPHALY, DYSMORPHIC FACIES, AND PSYCHOMOTOR RETARDATION: HERC1
MACROCEPHALY, MACROSOMIA, AND FACIAL DYSMORPHISM SYNDROME: RNF135
MACROCEPHALY/AUTISM SYNDROME: PTEN, HEPACAM
MACROCEPHALY/MEGALENCEPHALY SYNDROME, AUTOSOMAL RECESSIVE: TBC1D7
MACROGLOBULINEMIA, WALDENSTROM, SUSCEPTIBILITY TO, 1: MYD88
MACROPHTHALMIA, COLOBOMATOUS, WITH MICROCORNEA: CRIM1
MACROTHROMBOCYTOPENIA AND PROGRESSIVE SENSORINEURAL DEAFNESS: MYH9
MACULAR DEGENERATION, AGE-RELATED, 12: CX3CR1
MACULAR DEGENERATION, AGE-RELATED, 13: CFI
MACULAR DEGENERATION, AGE-RELATED, 14: CFB, C2
MACULAR DEGENERATION, AGE-RELATED, 15: C9
MACULAR DEGENERATION, AGE-RELATED, 3: FBLN5
MACULAR DEGENERATION, AGE-RELATED, 4 (disorder): CFH
MACULAR DEGENERATION, AGE-RELATED, 5: ERCC6
MACULAR DEGENERATION, AGE-RELATED, 8: ARMS2
MACULAR DEGENERATION, EARLY-ONSET: FBN2
MACULAR DEGENERATION, X-LINKED ATROPHIC: RPGR
MACULAR DYSTROPHY WITH CENTRAL CONE INVOLVEMENT: MFSD8
MACULAR DYSTROPHY, PATTERNED, 1: PRPH2
MACULAR DYSTROPHY, PATTERNED, 3: MAPKAPK3
MACULAR DYSTROPHY, VITELLIFORM, 4: IMPG1
MACULAR DYSTROPHY, VITELLIFORM, 5: IMPG2
MAJOR AFFECTIVE DISORDER 7: XBP1
MALARIA, SUSCEPTIBILITY TO (finding): SLC4A1
MALE PSEUDOHERMAPHRODITISM: DEFICIENCY OF TESTICULAR 17,20-DESMOLASE: AKR1C2, AKR1C4
MALIGNANT HYPERTHERMIA, SUSCEPTIBILITY TO, 5: CACNA1S
MANDIBULOACRAL DYSPLASIA WITH TYPE B LIPODYSTROPHY: ZMPSTE24
MANDIBULOFACIAL DYSOSTOSIS WITH ALOPECIA: EDNRA
MAPLE SYRUP URINE DISEASE, MILD VARIANT: PPM1K
MAPLE SYRUP URINE DISEASE, TYPE II: DBT
MARDEN-WALKER SYNDROME: PIEZO2, ZEB2
MARFAN LIPODYSTROPHY SYNDROME: FBN1
MARSILI SYNDROME: ZFHX2
MASA SYNDROME (disorder): L1CAM
MASP2 Deficiency: MASP2
MAST SYNDROME: SPG21
